# protein-cysteine S-acyltransferase activity

Organism: Macaca mulatta
Source: Gene Ontology annotations
Aspect: molecular function
Evidence codes: IEA electronic annotation

Catalysis of the transfer of an acyl group to a sulfur atom on the cysteine of a protein molecule.

Genes annotated directly (2):
- NAT1 (N-acetyltransferase 1): enables, IEA
- NAT2 (N-acetyltransferase 2): enables, IEA

Further genes annotated to more specific terms (27):
- ZDHHC22 (zinc finger DHHC-type palmitoyltransferase 22)
- ZDHHC6 (zinc finger DHHC-type palmitoyltransferase 6)
- YKT6 (YKT6 v-SNARE homolog)
- GLUL (glutamate-ammonia ligase)
- ZDHHC19 (zinc finger DHHC-type palmitoyltransferase 19)
- ZDHHC13 (zinc finger DHHC-type palmitoyltransferase 13)
- ZDHHC1 (zinc finger DHHC-type containing 1)
- ZDHHC18 (zinc finger DHHC-type palmitoyltransferase 18)
- ZDHHC15 (zinc finger DHHC-type palmitoyltransferase 15)
- ZDHHC16 (zinc finger DHHC-type palmitoyltransferase 16)
- ZDHHC5 (zinc finger DHHC-type palmitoyltransferase 5)
- ZDHHC21 (zinc finger DHHC-type palmitoyltransferase 21)
- HHAT (hedgehog acyltransferase)
- ZDHHC3 (zinc finger DHHC-type palmitoyltransferase 3)
- ZDHHC12 (zinc finger DHHC-type palmitoyltransferase 12)
- ZDHHC9 (zinc finger DHHC-type palmitoyltransferase 9)
- ZDHHC7 (zinc finger DHHC-type palmitoyltransferase 7)
- ZDHHC4 (zinc finger DHHC-type palmitoyltransferase 4)
- ZDHHC17 (zinc finger DHHC-type palmitoyltransferase 17)
- ZCCHC4 (zinc finger CCHC-type containing 4)
- KMT2C (lysine methyltransferase 2C)
- ZDHHC23 (zinc finger DHHC-type palmitoyltransferase 23)
- ZDHHC8 (zinc finger DHHC-type palmitoyltransferase 8)
- ZDHHC20 (zinc finger DHHC-type palmitoyltransferase 20)
- ZDHHC24 (zinc finger DHHC-type containing 24)
- ZDHHC14 (zinc finger DHHC-type palmitoyltransferase 14)
- ZDHHC2 (zinc finger DHHC-type palmitoyltransferase 2)

Identifier: GO:0019707
Parent terms: is a acyltransferase activity, transferring groups other than amino-acyl groups; is a catalytic activity, acting on a protein
Child terms with annotated genes: protein-cysteine S-myristoyltransferase activity (1); protein-cysteine S-palmitoyltransferase activity (27); protein-cysteine S-stearoyltransferase activity (2)
